DNA damage response, signal transduction by p53 class mediator
Bos taurus, Gene Ontology annotations

A cascade of processes induced by the cell cycle regulator phosphoprotein p53, or an equivalent protein, in response to the detection of DNA damage.

Identifier: GO:0030330
Parent terms: is a signal transduction in response to DNA damage; is a signal transduction by p53 class mediator
Aspect: biological process
Evidence codes: IBA biological aspect of ancestor; IEA electronic annotation; ISS sequence or structural similarity

Genes annotated directly (3):
- BCL3 (BCL3 transcription coactivator): involved in, ISS; IEA
- FOXM1 (forkhead box M1): involved in, IBA; IEA
- RPS6KA6 (ribosomal protein S6 kinase A6): involved in, IBA

Genes annotated directly: involved in, IEA (10):
- ATRX (ATRX chromatin remodeler)
- CASP2 (caspase 2)
- CDKN1A (cyclin dependent kinase inhibitor 1A)
- CHEK2 (checkpoint kinase 2)
- HIPK2 (homeodomain interacting protein kinase 2)
- KAT5 (lysine acetyltransferase 5)
- MDM2 (MDM2 proto-oncogene)
- MYO6 (myosin VI)
- NDRG1 (N-myc downstream regulated 1)
- PML (PML nuclear body scaffold)

Genes annotated directly: involved in, ISS (4):
BATF, E2F7, SESN2, USP10
